Phenotype: Pretibial myxedema
Species: Homo sapiens
Database: Human Phenotype Ontology gene annotations
Description: A diffuse, non-pitting edema and thickening of the skin usually on the anterior aspect of the lower legs spreading to the dorsum of the feet.
Identifier: HP:0200028
Synonyms: Graves dermopathy
Parent terms: is a Regional abnormality of skin

Genes with this phenotype in their diseases (1):
- POU1F1 (POU class 1 homeobox 1): pituitary hormone deficiency, combined, 1 (OMIM:613038, 1/1)

Genes in whose patients this phenotype was looked for and not seen (1):
- TSHR (thyroid stimulating hormone receptor): familial hyperthyroidism due to mutations in TSH receptor (OMIM:609152, 0/1)
